Organism: Homo sapiens
Source: Harmonizome dataset GO Biological Process Annotations 2023
Set type: biological process
Association: gene-biological process associations from curated gene annotations
Measurement: association by literature curation

Genes (15):
GABBR1 GABBR2 GABRA1 GABRA2 GABRA3 GABRA4 GABRA5 GABRA6 GABRB2 GABRB3 GABRE GABRG1 GABRG2 GABRG3 HAPLN4

Gene list: synaptic transmission, GABAergic
The process of communication from a neuron to another neuron across a synapse using the neurotransmitter gamma-aminobutyric acid (GABA). (Gene Ontology, GO_0051932)
Link: http://amigo.geneontology.org/amigo/term/GO_0051932
